autosomal dominant craniometaphyseal dysplasia
Homo sapiens, Alliance of Genome Resources disease annotations

A craniometaphyseal dysplasia that has material basis in heterozygous mutation in the ANKH gene on chromosome 5p15.

Identifier: DOID:0080801
Synonyms: CMDD; CMDJ; CRANIOMETADIAPHYSEAL DYSPLASIA WORMIAN BONE TYPE; craniometaphyseal dysplasia, dominant type; craniometaphyseal dysplasia, Jackson type
Parent terms: is a autosomal dominant disease; is a craniometaphyseal dysplasia
Evidence codes: IAGP association of genotype and phenotype

Associated genes (1):
- ANKH (ANKH inorganic pyrophosphate transport regulator): implicated, IAGP PMID:11326272; IAGP
